Organism: Homo sapiens
Source: Harmonizome dataset DISEASES Text-mining Gene-Disease Association Evidence Scores
Set type: disease
Association: gene-disease associations from automated text-mining of biomedical literature
Measurement: association by text-mining

Genes (20):
GLB1, GALNS, NEU1, GALC, DYM, CTSA, MANBA, KIF11, PANK1, PSAP, NAGLU, PTK2B, HEXA, UGCG, GUSB, IDUA, GBA1, IDS, HEXB, MUC5B

Set: gangliosidosis gm1
OMIM mapping confirmed by DO. [SN]. (Human Disease Ontology, DOID_3322)
